Organism: Schizosaccharomyces pombe
Source: PomBase single-locus phenotype annotations

Genes whose perturbation gives this phenotype (71):
- pac2 (cAMP-independent regulatory protein Pac2): pac2delta (deletion, cell growth assay) PMID:8536311
- SPOM_SPCC1450.12 (uncharacterized protein): SPCC1450.12delta (deletion, cell growth assay) PMID:15189449
- pss1 (heat shock protein Pss1): pss1delta (deletion, cell growth assay) PMID:9524252
- pfh1 (DNA repair and recombination protein): pfh1delta (deletion, cell growth assay) PMID:18388861
- mod21 (gamma tubulin complex GCP5 subunit Mod21): mod21delta (deletion, cell growth assay) PMID:27053664
- spo12 (Spo12 family nuclear protein): spo12delta (deletion, cell growth assay) PMID:11085271
- rcd1 (CCR4-NOT complex subunit Rcd1): rcd1delta (deletion, cell growth assay) PMID:9447985
- rsm1 (zinc finger C3HC-type containing RNA export factor Rsm1): rsm1delta (deletion, cell growth assay) PMID:15357289
- rad50 (DNA repair protein Rad50): rad50delta (deletion, cell growth assay) PMID:18388861
- exo1 (exonuclease I Exo1): exo1delta (deletion, cell growth assay) PMID:18388861
- pno1 (KH domain RNA-binding protein Pno1): pno1delta (deletion, cell growth assay) PMID:15116432
- swi5 (protein Swi5): swi5delta (deletion, cell growth assay) PMID:18388861
- rqh1 (RecQ type DNA helicase Rqh1): rqh1delta (deletion, cell growth assay) PMID:31712578
- rec8 (meiotic cohesin complex kleisin subunit Rec8): rec8-RD1 (amino_acid_mutation, Not assayed or wild type, cell growth assay) PMID:14532136
- rad16 (DNA repair endonuclease XPF): rad16delta (deletion, cell growth assay) PMID:11719193
- snx3 (sorting nexin Snx3): snx3delta (deletion, cell growth assay) PMID:15189449
- snx12 (sorting nexin Snx12): snx12delta (deletion, cell growth assay) PMID:15189449
- aps1 (diadenosine 5',5'''-p1,p6-hexaphosphate hydrolase Aps1): aps1delta (deletion, cell growth assay) PMID:12387729
- atg24 (autophagy associated protein Atg24): atg24delta (deletion, cell growth assay) PMID:15189449
- vsl1 (SNARE protein Vam7): vsl1delta (deletion, cell growth assay) PMID:15189449
- msh3 (DNA mismatch repair protein): msh3delta (deletion, cell growth assay) PMID:31712578
- mzt1 (putative mitotic spindle organizing protein Mzt1): mzt1-T27W (amino_acid_mutation, Not assayed or wild type, cell growth assay) PMID:27053664
- lkh1 (dual-specificity): lkh1delta (deletion, cell growth assay) PMID:11741326
- mlh1 (MutL family protein Mlh1): mlh1delta (deletion, cell growth assay) PMID:31712578
- msh2 (DNA mismatch repair protein): msh2-30 (disruption, Not assayed or wild type, cell growth assay) PMID:31712578; msh2delta (deletion, cell growth assay) PMID:18388861
- kap111 (karyopherin Kap111): kap111delta (deletion, cell growth assay) PMID:15116432
- mfr1 (ubiquitin ligase Mfr1): mfr1delta (deletion, cell growth assay) PMID:11493649
- kap95 (karyopherin/importin beta family nuclear import signal receptor Kap95): kap95delta (deletion, cell growth assay) PMID:15116432
- alp16 (gamma tubulin complex GCP6 subunit Alp16): alp16delta (deletion, cell growth assay) PMID:27053664
- rad57 (DNA recombination mediator, RecA family ATPase Rad57/Rhp57): rad57delta (deletion, cell growth assay) PMID:18388861
- mug122 (PX/PXA domain protein): mug122delta (deletion, cell growth assay) PMID:15189449
- swi10 (DNA repair endonuclease non-catalytic (ERCC1) subunit Swi10): swi10delta (deletion, cell growth assay) PMID:18388861; swi10delta (deletion, cell growth assay) PMID:11719193
- nsp1 (nucleoporin Nsp1): nsp1delta (deletion, cell growth assay) PMID:15116432
- nup85 (nucleoporin Nup85): nup85delta (deletion, cell growth assay) PMID:15116432
- nup211 (nucleoporin nup211): nup211delta (deletion, cell growth assay) PMID:15116432
- kap109 (karyopherin/importin beta family nuclear export signal receptor Kap109): kap109delta (deletion, cell growth assay) PMID:15116432
- klp3 (kinesin-like protein Klp3): klp3delta (deletion, cell growth assay) PMID:12132578
- rad51 (RecA family recombinase RAD51): rad51delta (deletion, cell growth assay) PMID:18388861
- mvp1 (sorting nexin Mvp1): mvp1delta (deletion, cell growth assay) PMID:15189449
- msh6 (DNA mismatch repair protein): msh6delta (deletion, cell growth assay) PMID:31712578
- arp8 (Ino80 complex subunit Arp8): arp8delta (deletion, cell growth assay) PMID:19933844
- rad54 (DNA repair protein): rad54delta (deletion, cell growth assay) PMID:18388861
- atg2402 (autophagy associated protein): atg2402delta (deletion, cell growth assay) PMID:15189449
- nup186 (nucleoporin Nup186): nup186delta (deletion, cell growth assay) PMID:15116432
- skb1 (protein arginine N-methyltransferase Skb1): skb1delta (deletion, cell growth assay) PMID:8943016
- nup146 (nucleoporin, WD repeat Nup146): nup146delta (deletion, cell growth assay) PMID:15116432
- rad4 (BRCT domain protein Rad4): rad4-116 (amino_acid_mutation, Not assayed or wild type, cell growth assay) PMID:10888871
- mcm4 (MCM DNA helicase complex subunit Mcm4): cdc21-M68 (unknown, Not assayed or wild type, cell growth assay) PMID:10888871
- nup120 (nucleoporin, WD repeat Nup120): nup120delta (deletion, cell growth assay) PMID:15116432
- nht1 (Ino80 complex HMG box subunit Nht1): nht1delta (deletion, cell growth assay) PMID:19933844
- sty1 (mitogen-activated protein kinase Sty1): sty1delta (deletion, cell growth assay) PMID:7657164
- fml1 (ATP-dependent 3' to 5' DNA helicase): fml1delta (deletion, cell growth assay) PMID:31712578
- deb1 (DNA-binding transcription factor Deb1/Rdp1): deb1delta (deletion, microscopy) PMID:11073995
- imp1 (importin alpha family nuclear import signal receptor adaptor Imp1): imp1delta (deletion, cell growth assay) PMID:15116432
- rti1 (DNA repair and recombination protein): rti1delta (deletion, cell growth assay) PMID:11104907
- nup44 (FG-nucleoporin Nup44): nup44delta (deletion, cell growth assay) PMID:15116432
- rad52 (DNA recombination mediator Rad52 (previously Rad22)): rad52delta (deletion, cell growth assay) PMID:18388861
- snx41 (sorting nexin Snx41): snx41delta (deletion, cell growth assay) PMID:15189449
- git5 (G protein beta subunit Git5): git5delta (deletion, cell growth assay) PMID:8804400
- mre11 (Mre11 nuclease): mre11delta (deletion, cell growth assay) PMID:18388861
- pxa1 (PXA domain protein Pxa1): pxa1delta (deletion, cell growth assay) PMID:15189449
- ies2 (Ino80 complex subunit Ies2): ies2delta (deletion, cell growth assay) PMID:19933844
- rlp1 (RecA family ATPase Rlp1): rlp1delta (deletion, cell growth assay) PMID:15336631
- nup107 (nucleoporin Nup107): nup107delta (deletion, cell growth assay) PMID:15116432
- atg20 (sorting nexin Atg20): atg20delta (deletion, cell growth assay) PMID:15189449
- nup189 (nucleoporin Nup98 and Nup96): nup189delta (deletion, cell growth assay) PMID:15116432
- gfh1 (gamma tubulin complex GCP4 subunit Gfh1): gfh1delta (deletion, cell growth assay) PMID:27053664
- myp2 (Myo3-like myosin II heavy chain myp2): myp2::his7 (disruption, Null, cell growth assay) PMID:9398685
- ies6 (Ino80 complex subunit Les6): ies6delta (deletion, cell growth assay) PMID:19933844
- mus81 (Holliday junction resolvase subunit Mus81): mus81delta (deletion, cell growth assay) PMID:18388861
- iec1 (Ino80 complex subunit Iec1): iec1delta (deletion, cell growth assay) PMID:19933844

Phenotype: viable spore population
A cell population phenotype in which cells in a population of spores are viable.
Identifier: FYPO:0003612
Synonyms: viable population of spores
Parent terms: is a viable cell population
